Organism: Homo sapiens
Source: Enrichr library DSigDB
Set type: genes related to a drug: targets, kinase assay hits, perturbation signatures and literature links
Resource: http://tanlab.ucdenver.edu/DSigDB/DSigDBv1.0/

Genes (21):
- AHR (aryl hydrocarbon receptor)
- HSD17B10 (hydroxysteroid 17-beta dehydrogenase 10)
- AR (androgen receptor)
- BAZ2B (bromodomain adjacent to zinc finger domain 2B)
- HIF1A (hypoxia inducible factor 1 subunit alpha)
- CYP1A2 (cytochrome P450 family 1 subfamily A member 2)
- VDR (vitamin D receptor)
- AKR1B10 (aldo-keto reductase family 1 member B10)
- CYP3A4 (cytochrome P450 family 3 subfamily A member 4)
- CYP2C9 (cytochrome P450 family 2 subfamily C member 9)
- TDP2 (tyrosyl-DNA phosphodiesterase 2)
- HSPB1 (heat shock protein family B (small) member 1)
- TDP1 (tyrosyl-DNA phosphodiesterase 1)
- ALOX15 (arachidonate 15-lipoxygenase)
- ALOX15B (arachidonate 15-lipoxygenase type B)
- NFE2L2 (NFE2 like bZIP transcription factor 2)
- NR1I2 (nuclear receptor subfamily 1 group I member 2)
- CYP2D6 (cytochrome P450 family 2 subfamily D member 6 (gene/pseudogene))
- CYP2C19 (cytochrome P450 family 2 subfamily C member 19)
- PPARG (peroxisome proliferator activated receptor gamma)
- EHMT2 (euchromatic histone lysine methyltransferase 2)

Set: ethoxyquin CTD 00005936
